GOLGA2P5 (Homo sapiens): relations recorded in curated interaction databases

GOLGA2P5 interacts with DR1 (IntAct) [PMID 32814053]; GRN (IntAct) [PMID 32814053]; GTF3C3 (IntAct) [PMID 32814053]; HSPB1 (IntAct) [PMID 32814053]; KIF1B (IntAct) [PMID 32814053]; RNF11 (IntAct) [PMID 32814053]; TRIM55 (IntAct/BioGRID) [PMID 31391242]; TRIM63 (IntAct/BioGRID) [PMID 31391242]; WFS1 (IntAct) [PMID 32814053].